# mRNA methylguanosine-cap decapping

Organism: Canis lupus familiaris
Source: Gene Ontology annotations
Aspect: biological process
Evidence codes: IEA electronic annotation

Cleavage of the 5'-methylguanosine-cap of an mRNA. The methylguanosine-cap is present at the 5'-end of eukaryotic mRNAs. Decapping inactivates translation initiation and promotes 5'-to-3' decay of mRNA.

Genes annotated directly (1):
- DCPS (decapping enzyme, scavenger): involved in, IEA

Further genes annotated to more specific terms (10):
CNOT4, CNOT7, DCP1A, DCP1B, DCP2, EDC3, EDC4, LSM1, PATL1, PATL2

Identifier: GO:0110156
Parent terms: is a mRNA metabolic process; is a RNA decapping
Child terms with annotated genes: deadenylation-dependent decapping of nuclear-transcribed mRNA (8); deadenylation-independent decapping of nuclear-transcribed mRNA (5)
